# germline cyst

Organism: Drosophila melanogaster
Source: Alliance of Genome Resources curated wild-type expression
Further genes annotated only to more specific terms: 1108

A developing unit of gametogenesis consisting of germline cells encapsulated by a layer of somatic cells.

Genes expressed here (8):
- coil (coilin): (oogenesis, immunohistochemistry) PMID:19158395
- egl (egalitarian): (oogenesis, immunohistochemistry) PMID:12225669
- klar (klarsicht): (adult stage, immunohistochemistry) PMID:23457459; (oogenesis, immunohistochemistry) PMID:23457459
- nanos (nanos): (adult stage, immunohistochemistry) PMID:15182671; (third instar larval stage, immunohistochemistry) PMID:15182671
- nvd (neverland): (oogenesis stage S3, immunohistochemistry) PMID:27310920; (oogenesis stage S6, immunohistochemistry) PMID:27310920; 7 more
- Pdcd4 (Programmed cell death 4): (adult stage, in situ reporter) PMID:22252300
- sad (shadow): (oogenesis stage S2, immunohistochemistry) PMID:27310920; (oogenesis stage S1, immunohistochemistry) PMID:27310920; 5 more
- Syx1A (Syntaxin 1A): (oogenesis, immunohistochemistry) PMID:8978057; (adult stage, immunohistochemistry) PMID:8978057

Identifier: FBbt:00004875
Parent terms: is a multi-tissue structure
Child terms with annotated genes: male germline cyst (382); female germline cyst (846); male larval germline cyst (1)
